GO term: galactoside 2-alpha-L-fucosyltransferase activity
Species: Mus musculus
Database: Gene Ontology annotations
Description: Catalysis of the reaction: GDP-L-fucose + beta-D-galactosyl-R = GDP + alpha-L-fucosyl-(1,2)-beta-D-galactosyl-R.
Identifier: GO:0008107
Synonyms: alpha(1,2)-L-fucosyltransferase activity
Parent terms: is a alpha-(1,2)-fucosyltransferase activity
Aspect: molecular function
Evidence codes: IBA biological aspect of ancestor; IDA direct assay; IEA electronic annotation; IMP mutant phenotype; ISO sequence orthology

Genes annotated directly (3):
- Fut1 (fucosyltransferase 1): enables, IDA PMID:9355741; IEA; IBA; ISO
- Fut2 (fucosyltransferase 2): enables, IDA PMID:11323419; IDA (part of oligosaccharide biosynthetic process) PMID:11323419; IMP PMID:24062455; IEA; 2 more
- Fut2b (fucosyltransferase 2B): enables, IDA PMID:11323419; IDA (part of oligosaccharide biosynthetic process) PMID:11323419; IEA; IBA; 1 more
